Structure: branched anal fin ray
Species: Danio rerio
Database: Alliance of Genome Resources curated wild-type expression
Description: Anal fin lepidotrichium that is distally branched.
Identifier: ZFA:0005535
Synonyms: anal fin branched ray
Parent terms: is a anal fin lepidotrichium
Aspect: zebrafish anatomy

Genes expressed here (1):
- adamts9 (ADAM metallopeptidase with thrombospondin type 1 motif, 9): (Larval:Day 6, RNA in situ) PMID:33290818; (Larval:Day 5, RNA in situ) PMID:33290818
